Organism: Drosophila melanogaster
Source: FlyEnrichr library GO Biological Process GeneRIF Predicted zscore
Set type: genes predicted for the term from their co-expression with genes already linked to it

Genes (50):
cnk, woc, Mi-2, bin3, Pcl, Tlk, PolH, mei-41, Rok, Set8, Ino80, east, hop, E(bx), mus101, H, rno, asp, Polr2A, nito, Blm, hang, dx, Nup358, Cenp-C,
Mgtor, Nup153, rictor, Dcr-1, Ranbp21, rig, Spc105R, Su(z)12, POSH, Bap170, osa, srl, slpr, mld, Sas-4, Sym, rin, BRWD3, dom, Nup154, Girdin, jumu, pds5, yem, fs(1)h

Gene set: histone H3 acetylation (GO:0043966)
